# vascular smooth muscle

Organism: Homo sapiens
Source: TISSUES (Jensen lab), knowledge channel; confidence from 1 to 5
Aspect: BrendaTissueOBO

Genes annotated directly: confidence 4, UniProtKB-RC (17):
ABCF3, AEBP1, AGER, CLCN2, CLCN3, CLCN5, CLCN6, CTNNBL1, CYP26B1, HEXIM1, KCNMA1, KCNMB1, P4HA3, SMTN, TJP2, VCAN, YWHAG

Identifier: BTO:0001431
Parent terms: is a smooth muscle; part of vascular system
Child terms with annotated genes: aortic smooth muscle (7)
